# glucuronoside transport

Organism: Bos taurus
Source: Gene Ontology annotations
Aspect: biological process
Evidence codes: IEA electronic annotation

The directed movement of glucuronosides into, out of or within a cell, or between cells, by means of some agent such as a transporter or pore. Glucuronosides are any compound formed by combination of glycosidic linkage of a hydroxy compound (e.g. an alcohol or a saccharide) with the anomeric carbon atom of glucuronate.

Genes annotated directly (1):
- ABCC3 (ATP binding cassette subfamily C member 3): involved in, IEA

Identifier: GO:0015779
Synonyms: glucuronide transport
Parent terms: is a glycoside transport
